# selenomethionine adenosyltransferase activity

Organism: Mus musculus
Source: Gene Ontology annotations
Aspect: molecular function
Evidence codes: ISO sequence orthology

Catalysis of the reaction: L-selenomethionine + ATP + H2O = L-adenosylselenomethionine + phosphate + diphosphate.

Genes annotated directly (1):
- Mat1a (methionine adenosyltransferase 1A): enables, ISO (part of selenium compound metabolic process) PMID:2339986

Identifier: GO:0098601
Parent terms: is a transferase activity, transferring alkyl or aryl (other than methyl) groups
